Recurrent infections due to specific granule deficiency
Homo sapiens, Orphanet rare diseases and associated genes

A rare functional neutrophil defect characterized by infantile onset of increased susceptibility to pyogenic infections, especially of the skin, ears, lung, and lymph nodes, with neutrophils lacking specific granules and exhibiting bilobed nuclei on peripheral blood smear. Bone marrow biopsy shows hypercellularity, paucity of neutrophil granulocytes, and progressive myelodysplasia. Additional manifestations may include mild to moderate developmental delay, mild facial dysmorphic features (such as dysplastic ears), and anomalies of bones, teeth, and nails.

Identifier: ORPHA:169142
Parent terms: is a Syndrome with congenital neutropenia as a major feature

Associated genes (2):
- CEBPE (CCAAT enhancer binding protein epsilon): disease-causing germline mutation(s) (loss of function), PMID:10359588
- SMARCD2 (SWI/SNF related BAF chromatin remodeling complex subunit D2): disease-causing germline mutation(s) (loss of function), PMID:28369036
